AZELASTINE HYDROCHLORIDE
Homo sapiens, DSigDB

Evidence: ChEMBL activity

Targets (1):
- CYP3A4 (cytochrome P450 family 3 subfamily A member 4): Potency 7943.3 nM
